Relations of Homo sapiens VPS16 in MSigDB transcription factor motif sets, through Pathway Commons

VPS16 has its expression controlled by ARNT; ELK1; GABPA; GABPB2; MAX; MYC; MYCN; NKX2-1; PAX4; SP1.